# metaphase/anaphase transition of mitotic cell cycle

Organism: Sus scrofa
Source: Gene Ontology annotations
Aspect: biological process
Evidence codes: IBA biological aspect of ancestor

The cell cycle process in which a cell progresses from metaphase to anaphase during mitosis, triggered by the activation of the anaphase promoting complex by Cdc20/Sleepy homolog which results in the degradation of Securin.

Genes annotated directly (1):
- ANAPC1 (anaphase promoting complex subunit 1): involved in, IBA

Identifier: GO:0007091
Synonyms: metaphase/anaphase transition by anaphase-promoting complex-dependent proteasomal ubiquitin-dependent protein catabolic process; mitotic metaphase/anaphase transition
Parent terms: is a mitotic cell cycle phase transition; is a metaphase/anaphase transition of cell cycle
